Alectoris graeca: curated Gene Ontology annotations
Source: UniProt-GOA
Evidence codes: ISS sequence or structural similarity

mitochondrial inner membrane (cellular component, GO:0005743)
- MT-CYB (Cytochrome b): located in, ISS
